craniosynostosis-scoliosis syndrome
Caenorhabditis elegans, Alliance of Genome Resources disease annotations

A vitamin metabolic disorder characterized by coronal craniosynostosis and thoracolumbar scoliosis, in association with facial dysmorphisms including midface hypoplasia and hypertelorism, and congenital heart disease, mostly atrial septal defect that has material basis in homozygous mutation in the DHRS3 gene on chromosome 1p36, resulting in pathological excess of plasma retinoic acid.

Identifier: DOID:0070691
Synonyms: CRSS
Parent terms: is a vitamin metabolic disorder; is a autosomal recessive disease; is a scoliosis; is a craniosynostosis
Evidence codes: IEA electronic annotation

Associated genes (1):
- dhs-29 (NADP-retinol dehydrogenase): implicated via orthology, IEA based on DHRS3 (Hsa)
